Organism: Homo sapiens
Source: Enrichr library DisGeNET
Set type: genes associated with a disease
Resource: https://www.disgenet.org

Genes (22):
KRT18P55, ANK3, FUS, CLVS1, INPP4B, SLC9A9, UNC13A, SARM1, KCNMB2, LINC00351, MOBP, CAMTA1, ABCG1, ZFYVE26, ADGRD1, OPCML, PSD3, CTNND2, IDE, OLFM4, KCNMB2-AS1, ITGA9

Set: AMYOTROPHIC LATERAL SCLEROSIS 6 (disorder)
